Gene set: presynaptic active zone membrane
Species: Homo sapiens
Database: Harmonizome dataset SynGO Synaptic Gene Annotations
Description: The membrane portion of the presynaptic active zone; it is the site where docking and fusion of synaptic vesicles occurs for the release of neurotransmitters. (Gene Ontology, GO_0048787)
Set type: biological term
Association: gene-biological terms associations from curated gene annotations
Measurement: association by literature curation

Genes (7):
VDAC1 KCTD12 SEPTIN9 NAPA SF3B4 APBA1 KCTD8
